PI3-kinase beta (PIK3CB)
Therapeutic Target Database, clinical trial target

Gene: PIK3CB
Synonyms: p110beta; PtdIns3kinase subunit p110beta; PtdIns3kinase subunit beta; PtdIns-3-kinase subunit p110-beta; PtdIns-3-kinase subunit beta; Phosphatidylinositol 4,5bisphosphate 3kinase catalytic subunitbeta isoform; Phosphatidylinositol 4,5bisphosphate 3kinase 110 kDa catalyticsubunit beta; Phosphatidylinositol 4,5-bisphosphate 3-kinase catalytic subunit beta isoform; Phosphatidylinositol 4,5-bisphosphate 3-kinase 110 kDa catalytic subunit beta; PIK3C1; PI3kinase subunit beta; PI3Kbeta; PI3K-beta; PI3-kinase subunit beta
Class: Kinase
EC number: EC 2.7.1.153
Function: Phosphoinositide-3-kinase (PI3K) that phosphorylates PtdIns (Phosphatidylinositol), PtdIns4P (Phosphatidylinositol 4-phosphate) and PtdIns(4,5)P2 (Phosphatidylinositol 4,5-bisphosphate) to generate phosphatidylinositol 3,4,5-trisphosphate (PIP3). PIP3 plays a key role by recruiting PH domain-containing proteins to the membrane, including AKT1 and PDPK1, activating signaling cascades involved in cell growth, survival, proliferation, motility and morphology. Involved in the activation of AKT1 upon stimulation by G-protein coupled receptors (GPCRs) ligands such as CXCL12, sphingosine 1-phosphate, and lysophosphatidic acid. May also act downstream receptor tyrosine kinases. Required in different signaling pathways for stable platelet adhesion and aggregation. Plays a role in platelet activation signaling triggered by GPCRs, alpha-IIb/beta-3 integrins (ITGA2B/ ITGB3) and ITAM (immunoreceptor tyrosine-based activation motif)-bearing receptors such as GP6. Regulates the strength of adhesion of ITGA2B/ ITGB3 activated receptors necessary for the cellular transmission of contractile forces. Required for platelet aggregation induced by F2 (thrombin) and thromboxane A2 (TXA2). Has a role in cell survival. May have a role in cell migration. Involved in the early stage of autophagosome formation. Modulates the intracellular level of PtdIns3P (Phosphatidylinositol 3-phosphate) and activates PIK3C3 kinase activity. May act as a scaffold, independently of its lipid kinase activity to positively regulate autophagy. May have a role in insulin signaling as scaffolding protein in which the lipid kinase activity is not required. May have a kinase-independent function in regulating cell proliferation and in clathrin-mediated endocytosis. Mediator of oncogenic signal in cell lines lacking PTEN. The lipid kinase activity is necessary for its role in oncogenic transformation. Required for the growth of ERBB2 and RAS driven tumors.

Drugs by highest clinical status
Phase 3: Buparlisib (inhibitor)
Phase 2: PQR309 (inhibitor)
Phase 1/2: PA-799
Phase 1: GSK2636771 (inhibitor); BAY 1082439 (modulator); AZD8186 (inhibitor)
Terminated: AZD6482 (modulator)
Investigative: PI-3065 (inhibitor); TGX-221 (inhibitor); PIK-75 (inhibitor); KU-0060648 (inhibitor); PP121 (inhibitor)
